GO term: negative regulation of neuron projection regeneration
Species: Gallus gallus
Database: Gene Ontology annotations
Description: Any process that stops, prevents, or reduces the frequency, rate or extent of neuron projection regeneration, the regrowth of neuronal processes such as axons or dendrites following their loss or damage.
Identifier: GO:0070571
Parent terms: is a negative regulation of neuron projection development; is a negative regulation of response to stimulus; is a negative regulation of developmental process; is a regulation of neuron projection regeneration
Regulates: negatively regulates neuron projection regeneration
Child terms with annotated genes: negative regulation of axon regeneration (4)
Aspect: biological process
Evidence codes: IEA electronic annotation

Genes annotated directly (1):
- THY1 (Thy-1 cell surface antigen): involved in, IEA

Further genes annotated to more specific terms (4):
- INPP5F (inositol polyphosphate-5-phosphatase F)
- PTPRS (protein tyrosine phosphatase, receptor type S)
- FIGNL2 (fidgetin like 2)
- EPHA4 (EPH receptor A4)
